# heme export from vacuole to cytoplasm

Organism: Schizosaccharomyces pombe
Source: Gene Ontology annotations
Aspect: biological process
Evidence codes: IMP mutant phenotype

The directed movement of heme from inside the vacuole across the vacuolar membrane and into the cytosol.

Genes annotated directly (1):
- abc3 (multi drug resistance-associated protein abc3): involved in, IMP PMID:28193844

Identifier: GO:0140357
Parent terms: is a vacuolar transmembrane transport; is a heme transmembrane transport
